Cell type: Endothelial cells, Lymph node
Species: Homo sapiens
Database: singleCellBase
Subtypes: Blood Endothelial cells; Lymphatic endothelial cells (LECs)
Papers: Single-Cell Survey of Human Lymphatics Unveils Marked Endothelial cells Heterogeneity and Mechanisms of Homing for Neutrophils | A Single-Cell Transcriptional Roadmap of the Mouse and Human Lymph Node Lymphatic Vasculature
Tissue: Lymph node

Markers, PMID 31402260 (1):
CCL19

Markers, PMID 31402260 (3):
PECAM1, PDPN, PROX1

Markers, PMID 31402260 (3):
- PDPN (podoplanin)
- PECAM1 (platelet and endothelial cell adhesion molecule 1)
- PROX1 (prospero homeobox 1)

Markers, PMID 31402260 (3):
- PDPN (podoplanin)
- PECAM1 (platelet and endothelial cell adhesion molecule 1)
- PROX1 (prospero homeobox 1)

Markers, PMID 31402260 (3):
PROX1, PDPN, PECAM1

Markers, PMID 31402260 (3):
PDPN PECAM1 PROX1

Markers, PMID 31402260 (3):
PECAM1, PROX1, PDPN

Markers, PMID 32426372 (15):
GDF10 GJA4 CDH13 BMP4 EDN1 CAV1 MMRN2 NTS NUDT4 FABP4 MMRN1 ACKR4 FN1 CD9 KLF4

Markers, PMID 32426372 (14):
- ACKR1 (atypical chemokine receptor 1 (Duffy blood group))
- BMP2 (bone morphogenetic protein 2)
- C2 (complement C2)
- CCL20 (C-C motif chemokine ligand 20)
- CD74 (CD74 molecule)
- CLU (clusterin)
- CSF1 (colony stimulating factor 1)
- IFNGR2 (interferon gamma receptor 2)
- IL33 (interleukin 33)
- LTB (lymphotoxin beta)
- MAdCAM-1
- MMP9 (matrix metallopeptidase 9)
- RELB (RELB proto-oncogene, NF-kB subunit)
- VCAM1 (vascular cell adhesion molecule 1)

Markers, PMID 32426372 (1):
ACKR4

Markers, PMID 32426372 (20):
- TNC (tenascin C)
- low PDPN
- LYVE1 (lymphatic vessel endothelial hyaluronan receptor 1)
- CSF1 (colony stimulating factor 1)
- TSPAN7 (tetraspanin 7)
- STAB2 (stabilin 2)
- CLEC4G (C-type lectin domain family 4 member G)
- CCL21 (C-C motif chemokine ligand 21)
- CSF2RB (colony stimulating factor 2 receptor subunit beta)
- C2 (complement C2)
- F8 (coagulation factor VIII)
- CD209 (CD209 molecule)
- CLEC4M (C-type lectin domain family 4 member M)
- ACKR1 (atypical chemokine receptor 1 (Duffy blood group))
- LTBP2 (latent transforming growth factor beta binding protein 2)
- IL2RG (interleukin 2 receptor subunit gamma)
- CD274 (CD274 molecule)
- IL33 (interleukin 33)
- MARCO (macrophage receptor with collagenous structure)
- high Claudin-5

Markers, PMID 32426372 (16):
- ANGPT2 (angiopoietin 2)
- CCL21 (C-C motif chemokine ligand 21)
- CD36 (CD36 molecule (CD36 blood group))
- FLT4 (fms related receptor tyrosine kinase 4)
- high Claudin-5
- intermediate LYVE-1
- ITIH3 (inter-alpha-trypsin inhibitor heavy chain 3)
- KDR (kinase insert domain receptor)
- LYVE1 (lymphatic vessel endothelial hyaluronan receptor 1)
- MGLL (monoglyceride lipase)
- MRC1 (mannose receptor C-type 1)
- NPR1 (natriuretic peptide receptor 1)
- NPR2 (natriuretic peptide receptor 2)
- PDPN (podoplanin)
- PTX3 (pentraxin 3)
- STAB2 (stabilin 2)
